Organism: Danio rerio
Source: Gene Ontology annotations
Aspect: biological process
Evidence codes: IDA direct assay

Genes annotated directly (1):
- prdm14 (PR domain containing 14): acts upstream of or within, IDA PMID:30630825

Further genes annotated to more specific terms (2):
- phf2 (PHD finger protein 2)
- phf8 (PHD finger protein 8)

GO term: negative regulation of heterochromatin formation
Any process that stops, prevents, or reduces the frequency, rate or extent of heterochromatin formation.
Identifier: GO:0031452
Synonyms: chromatin decompaction; chromatin decondensation; down regulation of heterochromatin formation; down-regulation of heterochromatin formation; downregulation of heterochromatin formation; negative regulation of heterochromatin assembly
Parent terms: is a positive regulation of gene expression; is a regulation of heterochromatin formation; is a negative regulation of heterochromatin organization
Regulates: negatively regulates heterochromatin formation
Child terms with annotated genes: negative regulation of rDNA heterochromatin formation (2)
